regulation of transcription by RNA polymerase II
Candida dubliniensis CD36, Gene Ontology annotations

Any process that modulates the frequency, rate or extent of transcription mediated by RNA polymerase II.

Identifier: GO:0006357
Synonyms: regulation of transcription from Pol II promoter; regulation of transcription from RNA polymerase II promoter
Parent terms: is a regulation of DNA-templated transcription
Regulates: regulates transcription by RNA polymerase II
Child terms with annotated genes: negative regulation of transcription by RNA polymerase II (16); positive regulation of transcription by RNA polymerase II (23); regulation of transcription initiation by RNA polymerase II (3); regulation of ribosomal protein gene transcription by RNA polymerase II (1)
Aspect: biological process
Evidence codes: IEA electronic annotation

Genes annotated directly: acts upstream of or within, IEA (33):
- SRB8 (Srb8p)
- GAT1 (Gat1p)
- GZF3 (Gzf3p)
- SFU1 (Sfu1p)
- MED20 (Med20p)
- GCN5 (histone acetyltransferase)
- CD36_82450 (RSC chromatin remodeling complex ATPase subunit)
- SWI1 (Swi1p)
- MED14 (Med14p)
- MED9 (Med9p)
- CD36_01660 (TFIIH complex kinase subunit)
- SSN8 (cyclin-dependent protein serine/threonine kinase regulator)
- MED15 (Med15p)
- MED4 (Med4p)
- MED8 (Med8p)
- NGG1 (histone acetyltransferase)
- MED10 (mediator complex subunit)
- MED11 (Med11p)
- CD36_86120 (mediator of RNA polymerase II transcription subunit 6)
- MED22 (Med22p)
- MED17 (Med17p)
- MED19 (Med19p)
- SWI4 (SBF complex DNA-binding subunit)
- GLN3 (nitrogen-responsive transcriptional regulator)
- MED1 (Med1p)
- CD36_86330 (mediator of RNA polymerase II transcription subunit 6)
- MED18 (Med18p)
- CD36_03850 (uncharacterized protein)
- CD36_42830 (putative ubiquitin-protein ligase)
- BUR2 (Bur2p)
- MED7 (mediator complex subunit)
- SRB9 (Srb9p)
- SPT5 (transcription elongation factor)

Further genes annotated to more specific terms (33):
- CAP1 (DNA-binding transcription factor)
- CD36_06280 (TFIIH complex serine/threonine-protein kinase subunit)
- CD36_08050 (serine/threonine protein kinase)
- CD36_12360 (uncharacterized protein)
- CD36_16910 (RNA polymerase specificity factor)
- CD36_25570 (uncharacterized protein)
- CD36_40450 (chromatin-binding transcription coactivator)
- CD36_62990 (uncharacterized protein)
- CD36_82230 (cyclin-dependent serine/threonine protein kinase)
- CD36_86080 (uncharacterized protein)
- CD36_86140 (peroxiredoxin)
- CD36_86310 (peroxiredoxin)
- CDC5 (polo kinase)
- CKA1 (casein kinase 2 catalytic subunit)
- CKB2 (casein kinase 2 regulatory subunit)
- CMK2 (calmodulin-dependent protein kinase)
- CTF1 (Ctf1p)
- CYR1 (adenylate cyclase)
- ESS1 (peptidylprolyl isomerase)
- GPA2 (guanine nucleotide-binding protein subunit alpha)
- HAP31 (Hap31p)
- HRK1 (putative serine/threonine protein kinase)
- HST3 (NAD-dependent histone deacetylase)
- IFH1 (Ifh1p)
- MRR1 (Mrr1p)
- SKN7 (kinase-regulated stress-responsive transcription factor)
- SNF1 (AMP-activated serine/threonine-protein kinase catalytic subunit)
- SSN3 (cyclin-dependent serine/threonine protein kinase)
- TFG1 (transcription factor IIF subunit)
- TLO1
- TLO2
- TPK2 (cAMP-dependent protein kinase catalytic subunit)
- TRA1 (histone acetyltransferase)
